ADGRE2
Homo sapiens, miEAA, miRTarBase mature

microRNAs (2):
- hsa-miR-20a-5p
- hsa-miR-98-5p
